congenital hypoplastic anemia
Homo sapiens, Harmonizome dataset DISEASES Curated Gene-Disease Association Evidence Scores

Set type: disease
Association: gene-disease associations by integrating evidence from manual literature curation
Measurement: association by literature curation

Genes (30):
ERCC4, STRA13, FANCB, RPS17, FANCF, BRIP1, SLX4, FANCG, FANCM, FANCA, RPL26, RPL15, FANCI, RPL5, BRCA2, FANCC, CENPS, RPS19, RPS10, PALB2, RAD51C, RPS29, RPS7, RPS26, RPL35A,
FANCD2, FANCL, RPS24, RPL11, FANCE
